Gene list: receptors, tumor necrosis factor, type ii
Species: Homo sapiens
Database: Harmonizome dataset GAD Gene-Disease Associations
Description: disease cluster belonging to disease group cardiovascular (Genetic Association Database)
Set type: disease
Association: gene-disease associations curated from genetic association studies
Measurement: genetic association by data aggregation from genome-wide association and other genetic association studies

Genes (10):
- CACNA1C (calcium voltage-gated channel subunit alpha1 C)
- DLGAP1 (DLG associated protein 1)
- LAPTM4B (lysosomal protein transmembrane 4 beta)
- NRG3 (neuregulin 3)
- PDE11A (phosphodiesterase 11A)
- RBL2 (RB transcriptional corepressor like 2)
- RNF130 (ring finger protein 130)
- SGCZ (sarcoglycan zeta)
- SVIL (supervillin)
- TP63 (tumor protein p63)
